# early-onset dystonia and/or spastic paraplegia

Organism: Homo sapiens
Source: Alliance of Genome Resources disease annotations
Evidence codes: IAGP association of genotype and phenotype; IEA electronic annotation

A dystonia characterized by variable onset of dystonia, spasticity, or both that has material basis in heterozygous mutation in the ATP5MC3 gene on chromosome 2q31.1.

Associated genes (3):
- ATP5MC1 (ATP synthase membrane subunit c locus 1): implicated via orthology, IEA based on ATPsynC (Dme)
- ATP5MC2 (ATP synthase membrane subunit c locus 2): implicated via orthology, IEA based on ATPsynC (Dme)
- ATP5MC3 (ATP synthase membrane subunit c locus 3): implicated via orthology, IEA based on ATPsynC (Dme) | implicated, IAGP

Identifier: DOID:0070445
Synonyms: ATP5G3-ASSOCIATED DISORDER; DYTSPG
Parent terms: is a autosomal dominant disease; is a hereditary spastic paraplegia; is a dystonia
